Curated Gene Ontology annotations of one organism
Evidence codes: IDA direct assay; ISS sequence or structural similarity

cell septum (cellular component, GO:0030428)
- ssgB (Sporulation-specific cell division protein SsgB): located in, ISS

transferase activity, transferring alkyl or aryl (other than methyl) groups (molecular function, GO:0016765)
- salL (Adenosyl-chloride synthase): enables, IDA PMID:18059261

Organism: Salinispora tropica CNB-440
